Organism: Mus musculus
Source: DoRothEA
Confidence scale: A (highest, curated) to E (lowest, predicted from motifs or co-expression)

Confidence C, positive mode of regulation (20):
Ccdc77, Snrpb2, Limd1, Smg7, Mrpl52, Pyroxd2, Ttc14, Ptk2b, Ptpn6, Kdm5a, Krt8, Rbm34, Slx4ip, Chchd2, Vtcn1, Elovl6, Suds3, Ffar4, Ncbp2, Rad50

Transcription factor: Elf5 (E74-like factor 5)
